G-quadruplex DNA formation
Mus musculus, Gene Ontology annotations

A DNA metabolic process that results in the formation of G-quadruplex DNA structures, in which groups of four guanines adopt a flat, cyclic Hoogsteen hydrogen-bonding arrangement known as a guanine tetrad or G-quartet. The stacking of several layers of G-quartets forms G-quadruplexes, in which one or more DNA single strands are assembled in parallel and/or antiparallel, with interactions that can be either intra- or intermolecular in nature.

Identifier: GO:0071919
Synonyms: G quadruplex DNA formation; G quartet DNA formation; G-quartet DNA formation
Parent terms: is a DNA metabolic process
Aspect: biological process
Evidence codes: IEA electronic annotation; ISO sequence orthology

Genes annotated directly (1):
- Cnbp (cellular nucleic acid binding protein): involved in, IEA; ISO
